Disease: brittle cornea syndrome 2
Species: Danio rerio
Database: Alliance of Genome Resources disease annotations
Description: An Ehlers-Danlos syndrome that has material basis in homozygous mutation in the PRDM5 gene on chromosome 4q27.
Identifier: DOID:0080729
Synonyms: BCS2
Parent terms: is a autosomal recessive disease; is a scleral disease; is a Brittle Cornea Syndrome
Evidence codes: IEA electronic annotation

Associated genes (1):
- prdm5 (PR domain containing 5): implicated via orthology, IEA based on PRDM5 (Hsa)
